voltage-gated calcium channel activity
Rattus norvegicus, Gene Ontology annotations

Enables the transmembrane transfer of a calcium ion by a voltage-gated channel. A voltage-gated channel is a channel whose open state is dependent on the voltage across the membrane in which it is embedded.

Identifier: GO:0005245
Synonyms: depolarization-activated voltage gated calcium channel activity; depolarization-activated voltage-gated calcium channel; depolarization-activated voltage-gated calcium channel activity; voltage gated calcium channel activity; voltage-dependent calcium channel activity; voltage-gated calcium ion channel activity
Parent terms: is a calcium channel activity; is a voltage-gated monoatomic cation channel activity
Child terms with annotated genes: high voltage-gated calcium channel activity (11); low voltage-gated calcium channel activity (4); voltage-gated calcium channel activity involved in cardiac muscle cell action potential (5); voltage-gated calcium channel activity involved in regulation of cytosolic calcium levels (9)
Aspect: molecular function
Evidence codes: IBA biological aspect of ancestor; IDA direct assay; IEA electronic annotation; IMP mutant phenotype; ISO sequence orthology; ISS sequence or structural similarity; TAS traceable author statement

Genes annotated directly (25):
- Grm7 (glutamate metabotropic receptor 7): enables, ISO
- Tpcn2 (two pore segment channel 2): enables, ISO
- Cacnb2 (calcium voltage-gated channel auxiliary subunit beta 2): contributes to, IDA PMID:16049183 | enables, TAS PMID:1370480; IEA; ISO
- Cacna1g (calcium voltage-gated channel subunit alpha1 G): enables, IDA PMID:9495342; IEA; ISO
- Cacnb4 (calcium voltage-gated channel auxiliary subunit beta 4): contributes to, IEA; ISO | enables, IMP PMID:12821675; IEA; ISO
- Cacna2d2 (calcium voltage-gated channel auxiliary subunit alpha2delta 2): enables, IDA PMID:12606261; IBA; ISO
- Cacna1e (calcium voltage-gated channel subunit alpha1 E): contributes to, ISO | enables, IDA PMID:21611731; IDA PMID:8388125; IEA; ISO
- Cacna2d1 (calcium voltage-gated channel auxiliary subunit alpha2delta 1): contributes to, ISO | enables, IMP PMID:11604404; IBA; ISO
- Cacnb3 (calcium voltage-gated channel auxiliary subunit beta 3): contributes to, ISO | enables, IMP PMID:14559910; TAS PMID:7685340; IEA
- Cacng4 (calcium voltage-gated channel auxiliary subunit gamma 4): contributes to, IEA; ISO | enables, IEA; IBA
- Cacng2 (calcium voltage-gated channel auxiliary subunit gamma 2): enables, TAS PMID:11738816; IEA; IBA; ISO
- Catsper2 (cation channel, sperm associated 2): enables, ISS; IEA; ISO
- Cacna1b (calcium voltage-gated channel subunit alpha1 B): enables, IMP PMID:10864934; IDA PMID:10938268; IDA PMID:1317580; IDA PMID:23699505; 2 more
- Trpa1 (transient receptor potential cation channel, subfamily A, member 1): enables, IDA PMID:14712238
- Cacna2d4 (calcium voltage-gated channel auxiliary subunit alpha2delta 4): enables, ISO
- Oprm1 (opioid receptor, mu 1): enables, IMP PMID:1846076
- Cacna1d (calcium voltage-gated channel subunit alpha1 D): enables, IDA PMID:11487617; IMP PMID:17050707; IDA PMID:21859974; IEA; 1 more
- Cacna1s (calcium voltage-gated channel subunit alpha1 S): enables, IDA PMID:20101487; IEA; ISO
- Ncs1 (neuronal calcium sensor 1): enables, IMP PMID:17502602
- Cacna2d3 (calcium voltage-gated channel auxiliary subunit alpha2delta 3): enables, IDA PMID:12606261; IBA
- Cacna1c (calcium voltage-gated channel subunit alpha1 C): contributes to, ISO | enables, TAS PMID:11604404; IDA PMID:15140941; IMP PMID:16483597; IDA PMID:16554304; 2 more
- Ryr1 (ryanodine receptor 1): enables, ISS; ISO
- Cacng1 (calcium voltage-gated channel auxiliary subunit gamma 1): enables, TAS PMID:11738816; IEA; ISO
- Cacnb1 (calcium voltage-gated channel auxiliary subunit beta 1): contributes to, IDA PMID:16049183; IDA PMID:16554304 | enables, IEA; ISO
- Cacna1a (calcium voltage-gated channel subunit alpha1 A): enables, IDA PMID:15980432; IDA PMID:16049183; IDA PMID:9593738; TAS PMID:9593738; 3 more

Genes annotated directly: enables, IBA; IEA; ISO (5):
Tmc1, Catsper4, Catsper1, Tmc2, Catsper3

Genes annotated directly: enables, IBA (5):
- Cachd1 (cache domain containing 1)
- Cacng8 (calcium voltage-gated channel auxiliary subunit gamma 8)
- Cacng7 (calcium voltage-gated channel auxiliary subunit gamma 7)
- Cacng3 (calcium voltage-gated channel auxiliary subunit gamma 3)
- Cacng5 (calcium voltage-gated channel auxiliary subunit gamma 5)

Genes annotated directly: enables, IEA; ISO (4):
Cacna1h, Cacna1i, Cacna1f, Calhm1

Shown not to apply (1):
- Tpcn2 : enables, ISO

Further genes annotated to more specific terms (3):
- Htr1b (5-hydroxytryptamine receptor 1B)
- Tspoap1 (TSPO associated protein 1)
- Rimbp2 (RIMS binding protein 2)
